GO term: mitochondrial prohibitin complex
Species: Canis lupus familiaris
Database: Gene Ontology annotations
Description: A complex composed of two proteins, prohibitin 1 and prohibitin 2 (PHB1/PHB-1 and PHB2/PHB-2) that is highly conserved amongst eukaryotes and associated with the inner mitochondrial membrane. The mitochondrial prohibitin complex is a macromolecular supercomplex composed of repeating heterodimeric subunits of PHB1 and PHB2. The mitochondrial prohibitin complex plays a role in a number of biological processes, including mitochondrial biogenesis and function, development, replicative senescence, and cell death.
Identifier: GO:0035632
Synonyms: mitochondrial inner membrane prohibitin complex
Parent terms: is a inner mitochondrial membrane protein complex
Aspect: cellular component
Evidence codes: IEA electronic annotation

Genes annotated directly (1):
- PHB1 (prohibitin 1): part of, IEA
